Organism: Homo sapiens
Source: Gene Ontology annotations
Aspect: biological process
Evidence codes: IDA direct assay

Genes annotated directly (1):
- SLIT2 (slit guidance ligand 2): involved in, IDA PMID:11309622

Further genes annotated to more specific terms (17):
MIF, RIN3, C5AR2, DUSP1, C5, GREM1, CCL2, STAP1, PADI2, NBL1, DPP4, TNFAIP6, CCN3, KLRK1, SLAMF8, DDT, MIR223

GO term: negative regulation of leukocyte chemotaxis
Any process that stops, prevents, or reduces the frequency, rate, or extent of leukocyte chemotaxis.
Identifier: GO:0002689
Synonyms: down regulation of leukocyte chemotaxis; down-regulation of leukocyte chemotaxis; downregulation of leukocyte chemotaxis; negative regulation of immune cell chemotaxis; negative regulation of leucocyte chemotaxis
Parent terms: is a negative regulation of leukocyte migration; is a regulation of leukocyte chemotaxis; is a negative regulation of chemotaxis
Regulates: negatively regulates leukocyte chemotaxis
Child terms with annotated genes: negative regulation of macrophage chemotaxis (5); negative regulation of mast cell chemotaxis (1); negative regulation of granulocyte chemotaxis (5); negative regulation of monocyte chemotaxis (6); negative regulation of lymphocyte chemotaxis (3); negative regulation of dendritic cell chemotaxis (1)
